Kinase: CSK (C-terminal Src kinase)
Species: Homo sapiens
Database: KEA3, Cheng.PPI library
Content: binding partners compiled by Cheng and colleagues

Interacting proteins (62):
DOK3, CAV1, ARRB1, IGF1R, CREBBP, GSN, CD44, HCK, PTPRO, RASA1, FGR, PTK2, PAG1, DOK1, PTPRZ1, TGFB1I1, ID3, ERBB3, SALL1, ELAVL1, GJA1, PARD3, PTPRC, LYN, ADRB2,
RAB3GAP2, PTPRG, LCK, SCN9A, HNRNPK, MAPK15, INSR, PTPRJ, CDH5, PTPN18, ERBB2, SDC3, PLD2, ZNF212, RGS16, SIT1, PTPN22, TLR3, PTPN12, FYN, DAB2, G3BP1, SRC, EGFR, LILRB1,
SHC1, PTPRB, CBL, PECAM1, SCARB2, FHL2, PXN, YTHDC1, CD247, PTPRK, LAIR1, DDX5
